Ppp3r2
Mus musculus, miEAA, miRTarBase mature

microRNAs (2):
- mmu-miR-190a-5p
- mmu-miR-146a-5p
